bilirubin transport
Macaca mulatta, Gene Ontology annotations

The directed movement of bilirubin into, out of or within a cell, or between cells, by means of some agent such as a transporter or pore.

Identifier: GO:0015723
Parent terms: is a dicarboxylic acid transport; is a nitrogen compound transport
Aspect: biological process
Evidence codes: IEA electronic annotation

Genes annotated directly (2):
- ALB (albumin): involved in, IEA
- ABCC2 (ATP binding cassette subfamily C member 2): involved in, IEA
